papilloma
Xenopus laevis, Alliance of Genome Resources disease annotations

A cell type benign neoplam that is composed of epithelial tissue on papillae of vascularized connective tissue.

Identifier: DOID:2615
Synonyms: papillomas; papillomatoses; papillomatosis
Parent terms: is a cell type benign neoplasm; is a squamous cell neoplasm
Child terms with annotated genes: recurrent respiratory papillomatosis (4); focal nonepidermolytic palmoplantar keratoderma (2); choroid plexus papilloma (2); skin papilloma (34); inverted papilloma (8)
Evidence codes: IEA electronic annotation

Associated genes (5):
- cdkn1a.L (cyclin-dependent kinase inhibitor 1A L homeolog): marker via orthology, IEA based on CDKN1A (Hsa)
- cdkn1a.S (cyclin-dependent kinase inhibitor 1A S homeolog): marker via orthology, IEA based on CDKN1A (Hsa)
- ptgs2.L (prostaglandin-endoperoxide synthase 2 L homeolog): implicated via orthology, IEA based on PTGS2 (Hsa)
- ptgs2.S (prostaglandin-endoperoxide synthase 2S homeolog): implicated via orthology, IEA based on PTGS2 (Hsa)
- serpina3.L (serpin peptidase inhibitor, clade A (alpha-1 antiproteinase, antitrypsin), member 3 L homeolog): marker via orthology, IEA based on SERPINA3 (Hsa)

Further genes annotated to more specific terms (44):
- ccl20.L (C-C motif chemokine ligand 20 L homeolog)
- ccl20.S (C-C motif chemokine ligand 20 S homeolog)
- cib1.L (calcium and integrin binding 1 L homeolog)
- cib1.S (calcium and integrin binding 1 S homeolog)
- ctla4.L (cytotoxic T-lymphocyte associated protein 4 L homeolog)
- ctla4.S (cytotoxic T-lymphocyte associated protein 4 S homeolog)
- cxcr4.L (C-X-C motif chemokine receptor 4 L homeolog)
- cxcr4.S (C-X-C motif chemokine receptor 4 S homeolog)
- foxp3.L (forkhead box P3 L homeolog)
- foxp3.S (forkhead box P3 S homeolog)
- hgf.L (hepatocyte growth factor L homeolog)
- hgf.S (hepatocyte growth factor S homeolog)
- il10.L (interleukin 10 L homeolog)
- il10.S (interleukin 10 S homeolog)
- il6.L (interleukin 6 L homeolog)
- il6.S (interleukin 6 S homeolog)
- kdr.L (kinase insert domain receptor L homeolog)
- kdr.S (kinase insert domain receptor S homeolog)
- myd88.L (myeloid differentiation primary response 88 L homeolog)
- myd88.S (myeloid differentiation primary response 88 S homeolog)
- pdcd1.L (programmed cell death 1 L homeolog)
- pdcd1.S (programmed cell death 1 S homeolog)
- ptpn6.L (protein tyrosine phosphatase non-receptor type 6 L homeolog)
- ptpn6.S (protein tyrosine phosphatase non-receptor type 6 S homeolog)
- rhoh.L (ras homolog family member H L homeolog)
- rhoh.S (ras homolog family member H S homeolog)
- serpinf1.L (serpin peptidase inhibitor, clade F (alpha-2 antiplasmin, pigment epithelium derived factor), member 1 L homeolog)
- tgfb1.L (transforming growth factor beta 1 L homeolog)
- tgfb1.S (transforming growth factor beta 1 S homeolog)
- tlr2.L (toll like receptor 2 L homeolog)
- tlr2.S (toll like receptor 2 S homeolog)
- tlr3.L (toll like receptor 3 L homeolog)
- tlr7.L (toll like receptor 7 L homeolog)
- tlr8.L (toll like receptor 8 L homeolog)
- tlr9.L (toll like receptor 9 L homeolog)
- tmc6.L (transmembrane channel like 6 L homeolog)
- tnf.L (tumor necrosis factor L homeolog)
- tnf.S (tumor necrosis factor S homeolog)
- tp53.L (tumor protein p53 L homeolog)
- tp53.S (tumor protein p53 S homeolog)
- trpv3.L (transient receptor potential cation channel, subfamily V, member 3 L homeolog)
- trpv3.S (transient receptor potential cation channel, subfamily V, member 3 S homeolog)
- vegfa.L (vascular endothelial growth factor A L homeolog)
- vegfa.S (vascular endothelial growth factor A S homeolog)
